Disease: Prolidase deficiency
Species: Homo sapiens
Database: Orphanet rare diseases and associated genes
Description: Prolidase deficiency is an inherited disorder of peptide metabolism characterized by severe skin lesions, recurrent infections (involving mainly the skin and respiratory system), dysmorphic facial features, variable cognitive impairment, and splenomegaly.
Identifier: ORPHA:742
Parent terms: is a Disorder with multisystemic involvement and primary lymphedema; is a Disorder of peptide metabolism; is a Metabolic disease with skin involvement; is a Neurometabolic disease; is a Rare syndromic intellectual disability without multiple congenital anomalies/dysmorphic syndrome

Associated genes (1):
- PEPD (peptidase D): disease-causing germline mutation(s) (loss of function), PMID:18340504
